Gene list: CTCF_testis_mm9_1 (part 1 of 2)
Species: Mus musculus (genes given as human orthologs)
Database: Harmonizome dataset ENCODE Transcription Factor Binding Site Profiles
Set type: transcription factor binding site profile
Association: gene-transcription factor binding site profile associations by binding of transcription factor near transcription start site of gene in cell line
Measurement: transcription factor DNA-binding by ChIP-seq

Genes (5370):
ZNF143, SIDT2, LMAN1, CTNND2, SOX1, MITF, CDKL1, MCFD2, CNTD1, MTTP, MTX1, RPL15, RAMAC, SRP9, SGIP1, GFPT2, CDC123, VSTM2L, CLCN2, HSDL1, SEC24A, METAP2, PCP4, CNTNAP1, REX1BD,
COX6C, PLEKHA1, HYKK, LEF1, CHRAC1, ROGDI, AOC2, ZNF3, MCM8, SRPK1, ID1, RWDD2B, INTS15, WDR93, CDC42EP4, EIF4G3, MIR27A, COPS7A, NME1, LHFPL7, RSPRY1, AMOTL2, SPC25, CLN3, HELZ,
LRP11, RHOU, FBXO25, CA2, NKX6-1, PGRMC2, SFSWAP, EEF1E1, TRUB1, DUOXA2, SPRTN, PHOX2A, TRAF2, CSDE1, PELO, PTBP1, AMH, UNC5D, ZDHHC5, ETF1, MCCC2, ZDHHC20, SSR1, ADRA1D, UBL5,
SLC30A6, HROB, LATS1, SPSB3, ADGRA2, APOBR, SNORA44, GNAQ, CWH43, DTD1, DAAM2, RNF135, ASIC4, PDZD8, UNG, ERI3, ALOX12, RAD51D, ATR, GTSF1, PIM1, SOS2, HAUS2, NUDCD3, SAP25,
HES3, MIR210, YIPF6, C6orf136, NMT2, FZR1, VSIR, TMX4, DHX35, CENATAC, ARL3, HLA-DQB1, PPCS, DET1, FNDC3A, SPATA6, TRAPPC12, EXT1, AGBL1, PCDHGB1, SYCP2, TMEM143, DOCK6, TGM2, C1orf35,
USP30, DGCR2, SFT2D3, CMTR1, DAPK1, PSMD4, PITPNM1, TPD52L2, EYA2, DUOXA1, ADRA2A, NAB2, BPNT1, AFG2B, ATXN7L3, B4GALNT1, PPP6C, TIAL1, ARNT, HNRNPA3, CBL, GLB1L2, RGP1, IGSF11, SYS1,
PRDX2, WAPL, ROR1, RELB, THOC2, FOCAD, NGLY1, SORCS2, IFT46, ANKRA2, ZRANB2, TRA2A, ZHX3, FGD3, LRRC3C, YTHDC2, SUCLG2, NOP9, ADGRB1, ARL5A, SRSF2, LYSMD2, TFEB, ATF7IP2, TPRN,
HLA-DOA, CEP72, MICU1, ZNF830, APOL2, TMEM179B, NRIP1, KATNAL1, WDR33, LIMD1, DZIP3, MYL11, RPP25L, DNAJC22, POC1B, EPAS1, RHPN2, TFDP1, PFKP, DNAJA3, PPM1F, C1orf50, PPP6R2, PDS5A, HLA-DQA1,
CDK10, SLC27A6, SMURF2, MRM2, CDKN1B, TIGAR, ZDHHC18, MAGEB3, MRPL20, ERG28, CLCN4, TEN1, UBA6, NOC3L, MRGBP, PCDHB3, LAPTM4B, CDC45, RPUSD1, INVS, RUBCNL, DNMT3L, CYP46A1, DNAJC25, CAB39L,
LRRC8E, BAG1, MAN2B1, HOOK1, SKP2, SURF6, POLR1F, LIMK1, DNAJC9, PLA2G1B, DMAC2L, NOXA1, FNBP4, NOA1, ERLIN2, POLN, HOMER1, DPY19L3, PROKR2, PPP5C, THAP11, ISCA2, COX16, AMMECR1L, PARP6,
STK32B, KDELR2, SOST, GALNT9, JAK2, PENK, LIG3, TMEM184B, PRADC1, XRRA1, NGDN, UNC119B, RBSN, YES1, HSPG2, DUSP16, F3, STX2, C14orf93, TMEM115, FAM219A, TESMIN, CCNL1, DDOST, MACROD2,
MRPL34, RAB6B, TMEM278, ZNF335, CHTF18, CNBP, RBM6, CDPF1, ACAA2, IFRD1, RFC5, GRM8, HIC1, TJP1, BSPRY, CFAP263, LIM2, ZNF334, RNF182, ARRB2, RAVER2, RUFY4, MYO5A, PLEKHG4, TDP1,
TRAF4, ZMYND12, SYNGR1, MYL6B, MNT, ZNF574, CFAP184, MYO1E, MYLIP, YBEY, BAMBI, SREBF1, CDC7, HLTF, STARD7, WDR48, POLA2, MIR760, PITPNC1, BUD31, MIR152, LAMTOR4, CIRBP, UCKL1, ALDH1L2,
SPI1, RHOC, ANGPTL1, PTGES3, CMTM5, ZNF367, PSMC2, H1-0, GATAD2A, EIPR1, PUS7, TANGO6, RNASEL, GDF15, ACVR2A, KDM2A, ILRUN, PRKAB2, CDH13, KBTBD7, PARP9, DESI1, TSG101, ABCC5, SEPTIN7,
RPS18, CAGE1, CAPN13, FKBP10, TMOD3, LAMA1, ASB1, SP5, PARP11, EIF2S2, APBB2, KIF23, MIR345, CHD2, MFSD6L, WFS1, SLC16A6, PPME1, RAB1A, KLC2, RAD23B, COX6A1, CCPG1, TRPM5, CD300A,
GPS1, MCIDAS, FAM171A1, IFT38, COX10, SIRAL2, PRRC2C, BCDIN3D, B3GNT8, CUTC, DNALI1, ZNF703, GPRIN3, CHIC2, ENOPH1, FILIP1, SLC22A15, TBC1D22A, RPSA, FAM167B, CELSR3, AGXT, WDR4, SETDB2, GTF2A1L,
MGST3, EMC4, KCNMA1, HUS1, SLC25A4, HYPK, PDE4C, PROSER1, IRF9, PIP5K1C, RPAP1, MYO9A, MESD, PRKCG, FOXK1, PRSS50, PXDC1, ITCH, FAM124A, DCAF11, IL17RD, GPATCH2, DPCD, PTGES2, ELN,
TMEM208, TRAM1, RHOV, ATP6AP2, SRMS, EPHA4, SLC8A3, TESK1, UQCC5, KPNA2, HEBP2, OCEL1, BCL2L11, MTERF3, OVOL1, BBC3, PPP1R10, PHOSPHO2, VPS36, FAM178B, TEC, MATCAP1, C3orf62, RDH14, CFAP210,
KRTAP12-2, TMEM14C, AGO2, TMEM201, CCDC150, LSM14B, DERL1, COMP, NCAM2, PDAP1, SDC1, HABP4, EHD2, SPART, BCS1L, IRAK1BP1, DHRS4, PGA5, MAFA, NAA25, CEP85, HMGN3, INO80, MAPK9, PARN,
IRF5, JRK, ZFP64, SAPCD2, CENPA, ADAMTS17, GNG8, MC3R, COL26A1, NIPSNAP2, IRGQ, MAP3K15, TSLIG3C, SLC26A4, CBLC, BAIAP2, PLEKHG2, SMCO2, THNSL1, SLC50A1, CLDN24, SCO1, GMPS, PPFIA3, GPT2,
NUBP2, NID2, KCTD6, SERTAD1, PUSL1, PURG, RBM18, TP53INP2, ADRA2B, ARF1, ARIH1, PDZD7, MPLKIP, RAB3A, SNX21, ANO10, IL4I1, PCDHB12, HES2, LRATD1, DHX9, NDUFS6, ZNF322, LGI4, MST1,
EEIG2, CPSF7, PAF1, GKAP1, RWDD3, RHBDD1, MADCAM1, USP5, CCDC88C, RALGDS, GGNBP1, MRPL17, STX3, COL16A1, LZTR1, NACAD, BORA, ESS2, MAD2L1, HMGB2, GGCT, ATP6V1D, TSPAN14, SMIM5, AP5S1,
OSBPL5, SREK1IP1, ASB18, KCNG2, FNDC8, NOC4L, GIPC3, ARHGEF18, PRKRA, KMT2E, RHOT1, ESYT2, ZBTB14, EIF4EBP2, HDGFL2, C7orf57, INPP5K, ZNF524, NPC1, GABBR1, PET100, FIGN, CD6, PPA1, SPRY4,
AFG2A, EID2, UBE2S, CC2D1B, WBP11, SCARA5, EDN1, SCARNA17, NCBP1, WDR26, HID1, PDCL, NUP58, PROCA1, WNT2B, ADRM1, ZNF473, TRRAP, SMIM1, PTPRT, ME2, ABHD2, DNAJC3, PHF11, SYNE3,
GAB1, E2F1, ZNF18, GPALPP1, RETREG3, HDDC3, CSNK2A2, GET1, CCDC102A, PIK3C2B, RAD21, GAS6, TTC5, ALDH3A2, TSPAN3, PPFIA1, VDAC2, NECAP1, CCDC171, SLC35C1, LMNB2, IMMT, FANCA, RTN4, NRDE2,
ANKRD28, FAM222A, LSMEM1, PRSS8, DSEL, LRRC75A, MAVS, TMEM106C, CUX1, MCU, HMGCLL1, DNPEP, EPM2AIP1, CDH24, NLRX1, CIB1, TRIM62, STAG3, TDRKH, MIR24-2, ERCC1, SPC24, NAPRT, DNAAF5, PLD3,
SDF4, APP, CTDSP1, API5, SNORA31, MIR17HG, SDAD1, UBE2QL1, MIR18A, PPP1CA, LPCAT2, GAD1, MOB4, STMN1, RPL9, MIR191, IRS1, PDIA6, CYB5D1, UBE2F, SIK2, RCL1, PRMT7, THAP6, TEKT5,
SLC19A2, WDR5, DISC1, PSMB4, NANS, TMEM9B, TRIB2, RNF2, CLCF1, PLEC, PAPOLB, CRHR1, EBF1, GFOD1, MIS12, WIPI1, HCRT, NUP54, RGL1, HNRNPC, MRPL35, GNA14, USP33, HSF5, DDX52,
PON3, YOD1, FOXS1, PC, DPYSL2, ZBTB6, MAPK14, CDC42, MFSD2A, PIGL, EIF4B, SNX24, RIPOR1, DCAF10, COMT, GABPB1, CFL1, PHLDB3, RNF146, HOMER3, TICRR, LPAR1, CD151, CSPP1, TPR,
OSBP, ZBTB33, CDKL3, NEUROG2, SOHLH2, PABPC4, SNORA78, FAM229A, GPHN, ELF4, CFAP43, MUC1, DORIP1, NAT8, ZNF12, CALR, ATP5F1B, GAS5, MSANTD2, ARF5, NAA35, TMED5, IQCK, C11orf91, DOCK9,
MCM3AP, IRAK2, TP53, NTRK2, SNORD65, RIMKLB, COPS8, SMC6, SLCO3A1, RELL2, CHST14, SKP1, SMIM13, PSMC6, CANX, ZFP2, ABCG4, EXD1, SLC30A5, TM9SF2, GAS2L1, TMEM131L, TMEM147, GFM1, MRM3,
AIF1L, FXN, SLC43A2, FKBP2, DHX58, NUDT1, UCHL3, EDN3, WDR35, GPR107, NGFR, DGKI, MCTP1, UTP25, DBN1, RPL5, MCM9, CIAPIN1, PAIP2B, UPK2, VAPA, NMRK1, CPE, SIAE, TAPT1,
TBC1D9B, METAP1D, DENND4C, KDM5A, GARIN5A, SYNGR4, PPP2R5E, BAG2, LIPE, P3H4, ZNF646, SLC25A45, CERT1, RNF113A, INTS8, IGSF9B, ZNRF1, PRIM2, TTLL5, LRP12, BTN1A1, NRBF2, SSBP2, ATXN10, PHF12,
HELT, PDZD9, YLPM1, PCARE, ADCY7, KIAA0319L, WBP2, POMK, KLF9, COQ5, C1orf216, CAPN5, WDSUB1, TRAPPC11, RASSF7, GTSE1, MAEL, PAK1IP1, CNGA3, NR6A1, DEF6, COPS9, HELLS, NOL7, EP300,
CTNNB1, TOMM34, KLHDC7B, DAZL, FIP1L1, PIGO, SPATA33, MED11, AMDHD1, TMIE, UNC5B, COASY, SYNM, TEX264, PKDCC, DNAJC14, CDO1, APPL2, DSCR8, GTF2IRD2, IER5, ALCAM, NOP14, KCTD19, ENTPD7,
AQP6, TMED2, CCDC107, CORO2A, NLE1, TMEM123, INPP5A, WWP1, ADAM32, C6orf120, SLC25A39, FGFRL1, RAD9A, MBD5, BACC1, ADAMTS8, PDLIM7, PTGS2, SRSF5, LAPTM4A, DHFR, TOMM40, PECR, SFXN5, CEBPA,
LETM1, STK11, KCNN2, MTO1, MAP3K6, ZNRF3, CDC73, HTR1D, TOP3B, B3GAT2, LOC100505767, CHAC1, ACOT2, FBXL22, SLC31A1, SOCS6, PNKD, PLCXD2, MOV10, IFT52, TMEM192, NUDC, URGCP, MECR, ARFGAP2,
ELAPOR1, RMRP, PRRC1, ERICH2, TNPO1, SPCS3, RAB11FIP4, CPSF2, RPS27L, DENND10, EIF2S3, CRBN, TFF2, TIMM23, HMG20B, USO1, PPAN, KDM3A, ATRN, PRR19, SLC35F1, FAM50A, PSMD7, FBXO5, CD9,
CDC50B, ARL16, BOP1, LAP3, HMGA2, GATAD1, SMC2, SLC12A9, CLPB, VAT1L, MOSPD3, SWAP70, HJURP, IQCB1, ANKRD54, DUSP3, ZZZ3, RFX3, H3-3A, CABP1, EMP3, UPK1A, ASNSD1, IGSF23, TMEM132E,
PSMA7, RFX8, THRAP3, PSMF1, VEZT, TSC2, SPOCK1, GRB2, XTBD1, MTFMT, NUDT12, BRIX1, PIEZO1, ALPL, TTC7B, TRIM39, ASIC3, MAN2A2, SLC35E2A, MIR615, RARS1, EOMES, PPY, COPG2, DLG3,
EFL1, PRKCD, RNF150, BECN1, POLR1H, HSPA14, FGF22, TRIM45, JKAMP, SLC25A40, SLC37A1, RIPK3, CPZ, PSMD6, CGNL1, FOXL2, MRTFB, H3C1, WASHC1, OTOS, GM2A, PSMB5, ALKBH1, WNK1, HOXC5,
ZNF142, PTGS1, PLET1, SMCHD1, KLHL27, TMEM214, NOXO1, TIMM29, LYRM7, KMT2B, RBCK1, ACVR1C, LRIG2, ERO1A, CARMIL1, MAMDC2, UBE2C, DDAH2, PHF21B, STPG2, ADAM19, AATF, ADPGK, RPE, CCNT1,
EML2, RASGRP1, MRNIP, SLC49A4, ITGA8, TECPR1, RBM3, TAF1D, CIBAR2, COA3, HOOK2, AMIGO3, ERC1, GBX1, RETREG2, CTNNA2, PSPH, RORA, MLLT3, PDP2, TNRC6B, BKGD, MAP3K1, EPHB2, BRD2,
TYW3, MLST8, CALR3, DEDD2, FAF1, CNR1, NUDT6, DAAM1, APH1B, PHF13, STOML1, PRDM6, HYAL2, ATRX, GLUD1, PPP4R3B, ANTXR2, NUDT2, ZFYVE19, SPATA18, ARHGAP28, SHC3, TDRD6, TXNDC9, ESR1,
TMEM220, OXSR1, RFFL, BRF1, PGAP4, TMC7, MYCBP2, PRPF18, C6orf62, SLC25A20, SLIRP, TRMT11, VPS18, ENDOV, RPS14, IPO9, NCEH1, ZCCHC9, FAM89B, CENPF, KLF13, CDH23, PAPOLA, TUBB2A, RTBDN,
GLYCTK, PEAK1, PRCP, ANKZF1, TRIM40, THUMPD2, TAF12, PSAP, DDX41, COMMD2, BLTP2, GPRC5B, RADIL, RBM24, PISD, RELT, ABHD14B, CPSF3, UTP6, TK1, UNC79, LNPEP, EHBP1L1, PFN1, OSER1,
SNAPC5, PPP2CA, SEPHS1, PTPRVP, TUSC3, SLC35F5, RUBCN, TMCC1, SF3B2, HAS3, MANF, SLC4A1AP, SCAP, ADORA2B, PLCB3, EIF3K, CS, GRM4, UTP15, PARP3, TPPP, MED1, CPAP, SUPT5H, PCDHGB6,
UBA52, MARK4, DOK4, AMN, SUPT16H, TCF7L1, C1orf52, ZNF746, PDK3, RCC1, EMC10, REEP2, EPHB6, ZNF354A, SNX19, CACNA1E, GPC4, MON2, PDCL3, CCDC157, SATB2, SLC14A1, PGAM1, SP1, MRPL11,
SLC39A14, GTPBP2, TAF4B, RHOG, STX16, GPR39, POLR3GL, LRSAM1, PMM1, TINF2, OXTR, PCDHGB7, SGPP1, PPP1R1B, PRDM4, TXNDC16, PEX11G, KCNJ11, ATOSA, MCM4, SLITRK5, SLC25A38, OGFOD2, NMNAT3, CCDC142,
LMBRD2, LMAN2, UBE2D3, HELQ, POLR2F, ZFPM1, SGPL1, COL11A2, SNRPD1, SLC31A2, PPM1H, PARL, RAF1, SLC12A4, MMP25, EIF5B, AMHR2, QRICH1, TBX15, ENTPD6, OPN3, TRMT10C, ATP6V1G2, RABGGTA, TGM1,
CLTC, HEXIM1, SMARCD1, NCK2, BEST2, RAB3IP, MIR129-1, ZNF248, KIAA1328, ROPN1L, PRMT3, UBL3, GNB1L, SLC7A6, PLCD4, MTF2, SLC25A47, MRPS9, ADPRHL1, ARF4, TNFAIP3, SSX2IP, SH3GL1, TGS1, TBC1D17,
NCAPG, KNL1, LDAH, DNAJB14, MRPL41, GORAB, FASTKD2, ULK3, MBD2, RAPGEF6, SPCS2, SLC1A4, UFSP1, RFNG, CWC27, DDX46, SVIP, CNNM2, PPP6R1, ALDH5A1, PLCL2, RPL18A, GTF2H1, RANBP3, ZHX1,
SAXO1, NDUFC1, PRSS42P, TMEM25, NCOR2, HNRNPDL, MIR375, KPTN, ZMYM3, F2R, ZNF627, CEBPZ, WDR54, VPS16, MAEA, STAG2, EDEM3, PAG1, TMT1A, RRBP1, USP2, UQCRC1, PPP1R3F, SNRPB2, GMEB2,
CD55, PPM1J, TMEM134, SLBP, TBATA, SHTN1, PIK3R4, DAGLA, SLC25A42, COQ9, ORC4, BRSK2, RASL10A, VANGL2, CSDC2, BCL10, TIMCC, PRIMA1, SFXN2, GNPTG, KRT26, SCAF11, DCP1A, ASPM, SETX,
COMMD8, ARHGAP19, ZBTB9, PRDX1, CHST12, KCNIP2, TREX1, FAM187B, RFC4, ARHGAP26, FBP2, FLI1, YAE1, APBB1, C1QTNF4, SGTA, PYCR3, DBT, UBN2, MYCL, RAB21, PCDH8, TOP2B, DIP2C, FBXL9P,
RGS9, GPR160, URAD, SSC5D, NUBPL, VRK3, PPM1G, LSM6, USP21, MYO3B, GATB, FAM78A, TRIM65, DYNC1LI2, HIF1AN, CDC25C, OCRL, IFT25, CBLN1, CDK12, CCDC124, TWSG1, SNAI3, SH3BP5, RBM5,
TCTN2, SLC30A9, CCAR1, SESN3, B3GNT5, NUB1, TEX2, NCK1, ERBB3, BIRC2, RNF112, COPG1, ERLIN1, THUMPD3, RAB29, DBF4, NUPR1, ARPC1A, GPR156, DOCK3, B4GALT1, DNA2, PLEK2, MRPS16, PDRG1,
PPP1CC, RAB27A, LNPK, TOMM22, MEGF10, MYADM, C2CD3, PIH1D2, MCCC1, NFKBIB, KIF26A, POLR2D, SPAG4, POLDIP2, RPGR, DPYSL5, MRRF, PPP1R15B, OAZ2, RASAL1, KLHL30, PLK1, LTBP4, DCUN1D5, BNC2,
ZBTB37, SH3GL3, THBS3, LGMN, TMUB2, PSD, PPP2R5C, TSEN54, SLC26A6, ZNF205, CNOT10, CASP6, UBB, SIRT4, RHBDD2, NDUFA12, TRIM27, ARAF, ADAM12, EHHADH, ETV5, AVPR1A, PUS10, EBI3, ABCA7,
RPP14, MADD, GRIP1, USP43, EFNA1, GRIA4, HIP1R, C2CD5, RRP1, DNAJB6, ASAP3, GJA4, TMEM65, TMEM69, CD79B, SLC35F3, KIF16B, SMG7, IPMK, BRD7, INPP4A, LMAN2L, CDKN2A, PTPRF, BMP8B,
GNG12, SPATA20, C8orf76, TEX14, TARDBP, FBXO47, MSH6, NEK7, AK3, C15orf40, FOXO6, ANKHD1, SUFU, KIAA1549L, ZP3, SLC25A23, SPATA4, CEP350, HS3ST2, CCDC112, MIB2, IZUMO4, CDS2, EIF4E2, WNT11,
WFDC9, LGALS4, DSTYK, RAPGEF3, CORO6, LIMS1, NDUFS2, ACBD5, WEE1, AVPR1B, RAB8A, TMEM256, H2AC25, CCDC6, MRPL12, SLC35D1, OAT, LEMD3, PLXNA1, GANAB, FAM50B, MFF, ACADL, BMPR2, POU3F2,
WDR1, SH3BGRL2, KIF26B, COG6, KIF15, PIK3AP1, ALDH3B1, WDR27, ATP5PO, U2AF2, PAGR1, GAS1, LPCAT4, ACOT11, EDAR, OXSM, KATNB1, TMEM33, MRPL39, PEX7, ZPBP, POLB, DEPDC5, TTC9B, SYDE2,
AQP8, DDX10, MAP1LC3A, CERK, MC5R, SEMA3F, ECHDC1, RNF220, DTWD2, STEAP1, POLR2B, P3H2, CIROZ, WFIKKN2, BSND, YBX2, AP1M1, DRC9, MCRS1, ARID3A, GIGYF1, RABIF, CCT7, TPK1, SMAD1,
SNRPD3, CETN3, KLF1, WDR46, RBM17, DNAL1, DNAJB5, APOO, ISLR2, ATP1B2, SPMIP10, MRFAP1, CENPW, ANKS1A, CLIC5, CAMTA2, CFAP77, LEPROT, SNORA65, PLCD3, BCL6B, H3-3B, TOX4, SLC12A5, MIA2,
ORAI1, TWIST1, GLDN, PIK3R2, KCTD18, ST6GALNAC6, EPB41L5, NPDC1, RMC1, CHMP5, RBM45, HDAC3, PSIP1, HERC2, CPNE8, C19orf12, MESP1, KLHL17, TRIO, NAA60, GHITM, EEIG1, AFG3L2, MEN1, ALS2CL,
VPS4A, SPSB2, IFITM3, DALRD3, HSPBAP1, MOB3B, MRPS12, PLEKHA2, ABHD13, CLCN3, FZD4, PATL2, PCSK7, MAPK8, PEG10, CSTF3, SERF2, PDCD10, ZBTB45, MRE11, LRRC15, MAGED2, DNAI1, FBXO33, CENPN,
DUSP18, POLK, MTCL1, EED, ELOVL5, FAM193A, RUNDC3A, HIGD2A, BTBD17, SLC12A2, SPSB4, SERPINB9, TSSK6, SEC63, APOL6, AGL, UBE2B, SLC6A17, MPHOSPH9, WDR47, ABHD5, SPRYD4, ZNF512B, RAP2B, DISP3,
SCN8A, TPGS2, CDS1, SOX6, COPZ1, SNORA3A, DHX37, RNF38, GABARAP, SNURF, QPRT, THAP12, PPP2R2A, CLDN25, FAABTP, ZMYM4, DNAJB3P, HECTD3, GOLGA2, AOX1, UVRAG, C1QBP, HS1BP3, ITPKA, KIAA0513,
WDHD1, CDH2, SMYD3, TBX6, UNK, CPA6, TMEM131, EXOSC5, SH3YL1, TECR, PARK7, ZNRF2, LGALS1, BBLN, FAM8A1, CCN1, CRLS1, MAP4K5, AP1G2, ACTL10, APC, SLC47A2, MPND, GRK4, CACNG4,
ANKRD10, LACC1, NOL11, INA, CAMTA1, TMEM250, TOGARAM2, TRPC3, SNORD104, SLC52A3, IRS2, SIRT2, GNPTAB, INTS14, ZDHHC6, ZBTB7A, SANBR, COL23A1, ZNF639, PHLDB1, GLB1L, WDR20, RAC3, VAMP1, FXR1,
STK4, SETD7, BAZ1A, DDO, REV3L, TNK2, PDXP, LIAT1, HSF2, MUS81, DPF3, LRRC59, MAP7, SH3BP5L, ADGRF3, FADS3, CARS1, REN, REPS1, PIGN, KRTCAP2, CENPB, CARM1, ITGA4, ZDHHC13,
TMEM200B, PDK4, SNORD110, CTDSPL2, NMNAT1, HACL2, TOGARAM1, ZNF800, RAB5B, U2SURP, PRDX5, TNIP2, SIAH3, RPL36AL, ZC3H18, CAPN9, KCTD11, PEX26, TTC21B, SUN3, CAT, MED14, MRPL3, RRP36, WWOX,
TUBGCP4, KHK, CFAP276, CELF5, CACNB3, TBC1D19, ATAD2B, CCDC30, POU2F1, NOP56, REPIN1, AJM1, CIZ1, TMEM247, FASTKD3, CSNK1G2, CTNNBIP1, CDR2, DDX18, PARM1, PPP1R35, FAM174A, GYG1, ATAD5, NPBWR1,
ABLIM2, PROM2, MAD2L2, PXYLP1, CHPF2, RPS15, MTFR2, ST6GAL2, PGGHG, UPF3A, RAB37, EFCAB6, DNAJB1, UQCC1, GRK5, ESPN, FZD5, FBXO34, TFAP2C, ATP5ME, GTF2F1, CHORDC1, SCAF4, FOSL1, MON1B,
MEF2D, ACTL6A, RBM43, DNAJC11, TBC1D23, ESR2, MICAL2, IRAK3, HINFP, PAIP2, LRFN2, SNAP47, HNRNPM, PPP4R3A, RFX4, SDK1, NIF3L1, PITPNB, SLC25A13, PGAP1, HECTD1, PAX1, SNRPE, TPD52L1, ACIN1,
SNX32, EDEM1, TMBIM1, FAM228B, EFNB2, CHRNE, ELMO2, TRAPPC14, CRH, MATN1, ADAMTS14, UBTD1, RPS4Y2, ARID2, SMAD3, DRG2, TAF5, NRIP2, CYTH4, ELMO3, GSTO2, RBM27, DMXL2, FOXN3, AGO1,
EMC9, IL27RA, PHYH, MIPEP, FMC1, SYT9, PCMT1, SLCO2B1, SHB, SLC39A1, ARHGAP44, MTUS1, INPP5E, BAD, NOG, PALD1, PEX5, BAZ1B, TMEM64, PRPH2, MUM1, MUTYH, ADK, CAPN2, IL6R,
PCYT1A, WNT7B, C2orf81, ZNF398, TOX, SNHG5, CDK19, TFDP2, CCT5, MBD3, TBPL1, P4HA1, SPATA24, JUNB, PLIN4, PPP2R2D, BAIAP2L1, CFAP119, FAAP100, KCNAB2, PDE4A, MALAT1, ACCS, PPIL3, CEP68,
NTN5, JAG2, PTGES3L, NXF1, HLA-DMA, ZC3H3, MPHOSPH6, VMA12, TLE1, SAMD1, THBS1, TGFB1, OSGIN1, MINK1, DAP3, EXOC5, CASP8AP2, COL9A2, SLC6A4, PKP4, AGAP2, TRIP11, TOR1AIP2, TIRAP, NUMB,
TTC29, PRPF4, UAP1L1, PLEKHB1, JAG1, CNFN, ACSL4, TRIM8, GSKIP, UBE3C, MAD1L1, ZC3H6, MRAP, RTCA, NEK9, UTP11, BORCS5, RAC1, PARP12, ZNF668, RPS17, RAD1, SIKE1, OVCA2, CIMAP1D,
RASSF5, RAD9B, ZNF471, IWS1, SERINC2, CIAO1, MAP4K4, ARHGEF40, COG4, MYNN, ECSIT, RHOF, GLOD4, SLC25A29, LGR4, SYT7, ADPRS, CKAP2L, SPATA13, CBX4, COPS5, SNRNP25, SHISAL2B, ATP13A1, WDR6,
SMIM22, CHD1L, MRPL38, MYOD1, CLDN1, RAB7A, BOC, ZNF496, CCDC15, DDX17, SORL1, PPA2, B4GALT3, GSTM1, MEAF6, ZNF451, SFR1, ARHGAP45, ERP44, NKTR, TPCN1, SMIM12, SLC6A11, NKAIN2, CD7,
TFB2M, BBS10, PYGB, CEP120, ASL, AFG3L1P, MACF1, YIPF2, PAFAH1B1, COL13A1, POLR3C, MARCHF8, CNKSR3, TUBA1B, FUCA1, RNF217, BCAM, IL10RB, TTC12, PGAM5, MYOG, PCBP3, PIH1D1, SLC20A1, HMGN2,
FLT3LG, NUP153, ZNF395, NAP1L1, BCL7A, PPFIBP2, SOWAHA, CCNG2, VARS1, L1TD1, NKIRAS1, DNAJC4, DCPH1, C19orf44, PALM, ARHGAP39, GMEB1, TIGD2, JPT2, EPHA6, SNORD93, ATP7A, SMARCAD1, TPRA1, QKI,
MATCAP2, ARMC7, EXOG, USH2A, CCDC110, ARSB, MTFR1L, MYL4, THOC1, IQGAP1, CACYBP, SIPA1L1, PDSS2, PLEKHA8, SSB, ATP2A2, CNDP2, CIP2A, CNBD2, CMTM3, FNTA, SLC25A37, TADA1, TADA2B, COL25A1,
CRTAC1, VIRMA, CUEDC2, SIX5, TRMT112, FAM241B, PRKAG1, IQCE, KCNV1, DUS2, R3HCC1, SMARCA2, ECT2L, GNG10, APOA1, ZGRF1, ARL6IP6, SEC13, B4GALT7, USB1, DENND4B, TMOD1, CNN3, MIR145, GFRA1,
CTSO, XPO1, TROAP, MAST1, ZFC3H1, ASB3, PPP2R1A, ARTN, ARRDC1, MCAM, SAFB2, FOXO1, IBA57, CACTIN, CAPRIN1, PIGQ, CHTOP, CLU, FRMD4B, CAMK1, PFDN6, RABL6, DMWD, APBA1, GNAI1,
GDPGP1, VWA8, ERCC2, PHF14, BCKDHA, ABCC10, PLEKHG5, ATP10D, LONRF1, SOX15, ARL4A, TMEM132B, BOLL, ZNF569, CYP2R1, PARD3B, COXFA4L2, SMIM7, INTS7, AURKB, SERINC4, VTA1, LXN, CNMD, CDKL4,
SS18L1, NARF, PDS5B, GTPBP8, SLC25A22, VGF, CEPT1, ZC3H14, ATG9A, ARHGDIA, UNC50, RPL22, ACAD11, UROD, HEG1, ART3, B3GALT6, FBXW11, BAHCC1, SPRYD7, H2AZ2, BPTF, ZNF438, MXD3, MGAT1,
PTDSS1, CAVIN1, RPL10A, LRTOMT, TAB1, IFT43, SNIP1, FBXL12, RB1CC1, AMZ2, PPP1R11, SMOX, CEMIP, B9D1, NT5C3A, TENT2, PHAX, MIR718, EPS8, DUSP6, ZNF175, INO80B, PCID2, ATP6V0E2, NCDN,
ATF5, NUDT7, NDUFV2, STXBP1, SEC23B, FAR1, MAPK1, AHI1, PIGZ, ATPSCKMT, RPRD2, RAB31, COXFA4L3, TCIRG1, ASZ1, KTI12, SLC35A5, SLC16A14, IARS2, NMUR1, ATF7, GET3, TOPAZ1, SLC5A10, SLF2,
NOL8, FASTKD4, E2F8, MYO7A, CEP57, MTRR, MAF, UBE2I, TTYH1, NECAB2, C14orf119, STAT1, CHCHD6, CLBA1, RABEP2, CRTC2, RSAD1, RNF139, PKN3, DNAL4, SNX18, RAD54B, USE1, RELCH, CCDC38,
MIR20A, SLC13A5, GMNN, LCMT2, KLF10, IQGAP2, RAB33B, KLHDC3, ZNF318, ADPRM, SMARCC2, COL24A1, TNRC6A, DDX1, EIF3A, UTP14A, SEMA4C, ZNF384, FAM241A, MLXIP, UBE2J1, MAP3K3, GRIN2C, NSUN3, FAM171A2,
NFIL3, SLX4IP, PKIG, TP53BP1, ZNF787, TMC5, PHTF1, CEP290, SCRN2, LYAR, EXOC8, PTPN20, RC3H1, CDCP2, STOX1, SERP1, MEA1, TMEM205, SARS2, MACROH2A2, ADORA2A, COL5A1, DCP2, TPD52, PPARG,
FGF19, ARL2, TRPC4AP, FOXF2, LETM2, GMCL1, PSMC4, DIS3L, MIF4GD, LAMB2, BTBD3, COPS2, KLF2, GHDC, GIMAP3P, SCNN1G, FGGY, MIR192, TNFRSF11A, HIPK2, ABCA1, EPC1, RNF34, SAFB, NUDT14,
NYAP1, SSTR4, R3HDML, ZHX2, LRRC4C, SLC44A1, GART, VAT1, DAPK2, PSMG3, RLIM, ELAVL1, USP31, SPTB, SORBS1, PARG, GNAI2, G0S2, CDKL2, CLK3, BCKDK, PPP1R26, COIL, ZNF606, STAT4,
ERCC4, NPPC, SLC35H1, NCAPH2, RNF44, USF2, TMEM138, TCTN3, RPS23, GJD3, GZF1, CTIF, ARMC5, SENP8, ARHGAP31, FAM120AOS, SLC35E4, MEX3A, DCTN1, MIR1199, KIF5B, COMTD1, KLHDC8A, IFNLR1, FTH1,
AP2A1, NAA20, ARB2A, SGF29, MIR148B, CCDC85C, SEC62, SLC29A3, ATOX1, FZD10, POLR1D, TTC9, MED13, CCDC18, FOSB, GLIPR2, ZNF536, CROCC, SCN5A, TCAIM, TIMM50, CCNE2, PNPLA7, DNAJB12, HIF1A,
XKR6, TMEM270, CENPP, SEC31B, WDR62, ATMIN, PARD3, TMTC4, UBE2K, LSM11, NRBP1, CCDC90B, H2AX, ZNF638, RNF187, H2BC26, TAPBP, RNF103, JUN, RNF115, EPCAM, RABL2A, RPL36A, TAF1C, CFAP58,
C8orf82, PCED1A, NOL9, PLPP2, TMEM80, ZFR, CFAP20DC, ABHD14A, GSPT1, FOXD2, LRRC47, GRIA1, HSPB7, SIPA1, PSMD11, PIM2, TDRD1, XPO7, FGD6, UBE2R2, CD2AP, TMEM44, DTYMK, ZFP28, RPS25,
RAI14, HTRA2, XPO4, DUOX2, ACSL5, AAMDC, RPL27A, TOP1MT, SLC7A7, ANKRD52, HS6ST1, MYL6, CELF1, CX3CL1, SRSF7, SPATA17, SLC25A33, ATP7B, RAB4A, FAM111A, THRA, ROCK2, CNOT9, FAM53B, NRXN1,
LAMTOR2, FITM2, PABPC1, PTBP3, NECTIN2, CSRNP1, CLDN11, TACO1, MFSD1, PARPBP, PNMA8A, OTUD4, CPT1B, POLE3, ZNF518A, ELL2, ASAH1, GET4, GPR137, TMEM82, HES6, NKPD1, TAF15, ANGPTL4, ARL8B,
TTC3, KAZALD1, CFAP91, CYTH2, NUDT8, SUSD6, CHCHD2, ZBTB42, FOXK2, HSD17B14, EIF2A, PAFAH1B3, ZNF274, SULT4A1, AP5M1, CYB561A3, HBS1L, CNEP1R1, MTSS1, GNAS, NDRG3, MLPH, C17orf107, RASGRP2, RAB14,
KANSL1L, CCS, RAB43, CCDC191, RTCB, RBL1, HTR7, FFAR1, RBX1, URI1, STK11IP, MYO1D, RUVBL2, HDHD3, CENPI, ZSWIM7, CCDC177, CATSPER2, CCHCR1, CHPT1, NKD2, NFU1, NDUFA1, TIPE2, RPL3L,
MIR3960, NNT, SLAIN2, PODXL2, SEC31A, ZMIZ2, UBE2G2, CENPS, ARHGEF16, MAGI2, ST8SIA1, WDR41, SRD5A3, MTMR12, RIPPLY3, PACSIN3, PPARA, TCF25, GSS, AVL9, EPHA1, SEL1L, SPOP, GOT2, SMARCD2,
DLL3, SMC4, GYS1, CIC, NUMBL, CSF3R, DCAF12, PRAMEF8, L3HYPDH, ARID5B, SMCO1, CFDP1, TENT5B, CRB2, PIGP, PRPF40A, GCC1, P2RY6, LRRC36, TCP11, CPSF6, CTSA, ATP23, DPF1, USH1G,
DUSP28, AP3M1, RTN1, COX6B2, ALDH6A1, EGLN2, DENND6B, FOSL2, AP5B1, UFSP2, CLK1, MARCKSL1, ATG9B, N4BP2, ACOT7, DOCK5, PIK3C2A, TTC19, GAREM1, ICA1L, SERP2, DMAP1, DDX39A, SLX1B, ZFP36L2
